Gene list: TG(20:4(8Z,11Z,14Z,17Z)/22:5(4Z,7Z,10Z,13Z,16Z)/o-18:0)
Species: Homo sapiens
Database: Harmonizome dataset HMDB Metabolites of Enzymes
Link: http://www.hmdb.ca/metabolites/HMDB55650
Set type: metabolite
Association: protein-metabolite associations by manual literature curation
Measurement: association by literature curation

Genes (34):
- LIPF (lipase F, gastric type)
- LIPG (lipase G, endothelial type)
- CPT1B (carnitine palmitoyltransferase 1B)
- LIPE (lipase E, hormone sensitive type)
- CETP (cholesteryl ester transfer protein)
- LIPA (lipase A, lysosomal acid type)
- MOGAT1 (monoacylglycerol O-acyltransferase 1)
- PNLIPRP1 (pancreatic lipase related protein 1)
- PNPLA3 (patatin like domain 3, 1-acylglycerol-3-phosphate O-acyltransferase)
- APOA5 (apolipoprotein A5)
- CEL (carboxyl ester lipase)
- PNPLA4 (patatin like domain 4, phospholipase and triacylglycerol lipase)
- PNLIPRP2 (pancreatic lipase related protein 2 (gene/pseudogene))
- CES1 (carboxylesterase 1)
- PLB1 (phospholipase B1)
- APOA4 (apolipoprotein A4)
- APOB (apolipoprotein B)
- LPL (lipoprotein lipase)
- P4HB (prolyl 4-hydroxylase subunit beta)
- APOA1 (apolipoprotein A1)
- APOE (apolipoprotein E)
- CD36 (CD36 molecule (CD36 blood group))
- MOGAT2 (monoacylglycerol O-acyltransferase 2)
- LIPC (lipase C, hepatic type)
- DGAT1 (diacylglycerol O-acyltransferase 1)
- SLC27A1 (solute carrier family 27 member 1)
- CPT1A (carnitine palmitoyltransferase 1A)
- MTTP (microsomal triglyceride transfer protein)
- MOGAT3 (monoacylglycerol O-acyltransferase 3)
- DGAT2 (diacylglycerol O-acyltransferase 2)
- APOC3 (apolipoprotein C3)
- MGLL (monoglyceride lipase)
- CPT2 (carnitine palmitoyltransferase 2)
- PNLIP (pancreatic lipase)
